Transcription factor: HOXB1 (homeobox B1)
Species: Homo sapiens
Database: ChEA3 tissue library, circulatory
Content: genes co-expressed with the factor in samples of this tissue

Co-expressed genes (300):
AC002523.1, ZNF92P1Y, RP11-309H21.4, RP11-80N2.2, RP11-397A15.4, C2orf69P3, RP3-384D21.2, RP11-640N20.5, GSTA10P, RP11-1180F24.3, CFL1P7, SNX19P1, RP1-107N3.1, AC104389.32, RPL21P108, RP11-429H5.1, RPLP0P11, OR8S21P, RP11-719K4.3, AC004899.3, AC023449.2, MED28P5, OR4L1, RP11-560G2.2, KRTAP19-5,
AC108039.3, AC004987.10, ILF2P2, RP11-632K21.3, RP11-318K12.1, OR1M1, OR4K14, RP1-81D8.5, KIF2B, MSGN1, OR4X1, KRTAP19-3, CHCHD3P1, SYT4, OR5A1, OR7G3, CYCTP, DNM1P49, HMHB1, IFNA10, KRTAP9-8, OR7D4, REG3G, RP1-281E18.1, RP11-168J5.2,
RP11-408E5.4, RP11-51L5.7, RP11-805L22.1, SOCS2P1, TRIM77BP, ZCCHC13, OR5BS1, OR10G1P, RP11-1H8.6, RP11-513D4.3, KRTAP4-4, OR4A11P, OR8B8, KRTAP20-4, OR2T34, TPRX1P1, OR51G1, KRTAP6-3, IQCF5, OR2T29, GLYCAM1, RP11-1166P10.8, SNX3P1Y, TRAV25, AC011513.3,
OR51A7, OR52E2, RP11-88L20.1, AC007908.1, RP11-3M1.3, OR3A5P, SETD6P1, TRAV7, OR51S1, TRBV25OR9-2, IFNA14, OR2T5, HNRNPMP2, CRYGB, OR13H1, SMARCE1P4, OR56A1, SPPL2C, TAAR5, VN1R40P, DEFB118, ZNRF4, TRDV3, GJB1, CATSPER4,
PADI6, FAM181A, OR4S2, KCNK16, TEKTL1, OR5D18, CXorf66, OR5V1, OR51A4, OR8K5, CDX4, OR8G1, TM4SF5, BIRC8, MRM3P1, OR10G8, LA16C-349E11.1, KRT85, OR2Y1, KLK12, OR2T3, OR4B1, RP11-386I14.2, HTR1A, KRTAP10-2,
SLC6A18, KRTAP10-8, AC024361.1, FEZF1, GYG1P2, NEUROG3, RP11-293B20.2, AC104451.2, PRM2, CLDN25, ISX, OR2G3, MRGPRG, ZNF92P2, BPIFB2, MYO7A, RP1-200G19.1, OR4D6, ACTRT2, FGF7P1, RP11-206P5.2, TCP11X1, IGHV3OR16-15, OR4S1, KIR2DL1,
CST9, KRT76, RP1-50A13.1, RP11-644F5.17, LGALS16, ATOH1, OR52A1, OR13A1, ANHX, RPL7AP69, USH1C, RPL30P12, FAM236A, KRT18P67, RP11-852E15.1, FRG2EP, NXF2, RP11-216M21.9, OR10H5, KRT71, RP11-626K17.5, KRT33A, KIR2DL3, OR14A2, RP11-294L11.1,
CBX3P6, OR10D3, CICP1, DEFB126, DEFB125, IGHV1OR21-1, KRTAP16-1, MRGPRX1, LMX1A, OR7E91P, CCT8L2, INS, RP5-1158E12.2, OR52E4, CRYGC, S100A7P3, OR4K17, RETNLB, OLIG3, OR5J2, PPIAP33, OR4D10, AC092568.1, OR1G1, OR8B4,
TRAV1-1, AC073150.6, RP11-638L3.2, OR5AU1, CYP2A7P1, HOXD12, OR51D1, CBY2, SLC6A19, RP11-583F24.4, RNF17, RP5-859I17.3, MED15P5, CSAG4, GLYATL3, RP11-529P9.1, RP11-151G12.2, RFX6, TRIM42, OR10P1, FCN2, SOCS5P5, RP11-403N16.5, CPXCR1, OR6V1,
RP11-323I15.3, ZNF648, RP5-837I24.1, MORC1, VN1R4, SUMO2P6, OPN1MW2, PSKH2, COX6CP2, DEFB119, GRXCR1, H2AC9P, KRT84, OR56A3, FAM47A, NUP210P1, KIR3DL3, TMEM247, TGIF2LX, LRRC52, PGLYRP3, COL6A5, OR13C2, SLC4A9, KRTAP10-4,
EIF4E1B, RP11-715F3.1, MS4A18, SEMG2, MAGEB4, CRHR1, OR2AJ1, ALOX15P2, RP13-395E19.4, LRFN2, KRT18P66, AL022345.11, OR7E46P, WFDC10A, RP11-24M17.5, RPL12P40, AC079809.2, LAPTM4BP2, BCRP1, RPL23AP56, SLC22A12, RP11-276H19.4, LINC02572, OR4D9, TFAMP2,
RP11-257I8.1, TYRL, FGF4, OR10H4, CHRM1, OR4M1, RP11-274M17.1, GLYATL1P1, RPL7P4, CCT4P1, NEUROG1, ALPI, TGM6, MAGEA4, RP11-160C18.4, OR11G2, ARL2BPP4, MSANTD2P1, GPR31, ANKRD53, TUBA3GP, PIR, NLRP4, RP11-1137G4.4, RP11-423F24.3
